Organism: Homo sapiens
Source: ChEA3 tissue library, fibroblast
Content: genes co-expressed with the factor in samples of this tissue

Co-expressed genes (300):
USP9YP13, RP11-611L7.2, RP11-123C5.5, RPS3AP14, HSD17B3, AC083862.6, GNPATP, RP11-379B18.1, KRT17P3, NRN1L, RP11-18M17.1, CPNE9, KRT19P2, SERPINE4P, RPS2P41, MTCO1P46, KRT17P2, SNRPCP8, RP11-567O18.1, RP3-477M7.5, RP11-795F19.5, CTA-331F8.1, RPSAP27, CTC-499B15.1, RPL23AP85,
MTND5P9, RP11-30H9.1, PTPN20CP, KRT16P3, ELOCP31, SCGB2B3P, DUX4L47, AC017079.3, H2AZP1, RP11-220D10.1, SUMO4, NKG7, MTND2P31, ALG1L13P, RPS10P16, PANK1, RP11-274J7.3, RP11-552E4.5, DZIP3, RP11-489C13.1, MTND4P10, CTSLP1, SPDYE18, HMGN2P18, RP11-56B16.2,
AP000350.10, AC105402.3, FAM86B3P, IDSP1, SOHLH2, RPL35AP15, HMGB1P31, SNRPCP9, SCN4B, MFHAS1, ALDOC, MTHFD2P4, KB-1517D11.2, THAP12P2, KIF27, RP11-326E7.1, PRMT9, SUMO2P20, MTND4P26, RPSAP60, RP11-494M8.1, CFAP161, MTND2P38, SNRPEP3, RPAP1,
FGF7P1, LYLDT1, CTSLP6, ARF4P2, RP11-575C1.1, RPL7P55, HMGB1P28, C16orf96, RPL21P50, CTB-167G5.3, INPP5E, CPN1, RPS20P25, ZNF840P, DERL3, AHCYP8, SNX19P2, SDCBPP1, RNF212B, TRPV6, ACRBP, SNRPCP20, ZNF232, RP11-64C12.9, AC068533.7,
RP11-152F13.13, DAP3P2, HSPE1P6, RP1-281H8.3, RPL7L1P10, SH3BGR, RP11-548N1.1, CTD-2514C3.1, ANKRD46, TRIB1, HMGB3P7, AF196972.3, CTAGE4, KB-1090H4.2, TMEM132D, AC006014.8, AC073052.1, RP11-582E3.4, INSYN2B, RP11-322E11.6, APOOP5, RPL23AP69, SLC71A1, PPP1R14C, RP11-534L6.3,
KHK, RPSAP57, VWA3B, CIBAR1P1, NPIPB8, CNTN3, ARL17B, PRPH2, ARHGEF19, HNRNPA3P1, CTD-2522E6.4, FBXO41, ZNF512, ZNF425, SPMIP11, CERS5, GAPDHP31, CIAO2A, RP11-739N20.3, SOD1P3, SRP72P2, RPS7P13, USP2, ZNF962P, RP11-69L16.3,
RP11-307N16.6, KCNU1, MMUT, CAPN11, GAPDHP19, H3P12, RPSAP45, RP11-606P2.1, DHRS12, ERICH6B, GRM4, CIMIP2B, NUPR2, AC009414.1, TAF7L, RPS26P21, RP11-220I1.4, RP11-332L8.1, SLC26A5, CALN1, RP11-546B8.1, NPM1P4, TAFA4, TSPAN2, CTAGE8,
AQP4, RP13-235E23.1, PELI1, CRYM, UGP2, ZNF22, CTD-2012J19.1, KLKB1, TXNP2, INMT-MINDY4, PSORS1C1, RPL7AP3, KRT19P1, AC069282.6, KCNJ5-AS1, ELP4, POLR3B, HERPUD1, ATP5MC1P8, NDUFAF1, PSAPL1, RP11-155G14.5, BNIP3P17, SANBR, TULP3,
EXOSC1, AGAP7P, GSTP1P1, RPS27P25, GORAB, RP11-550C4.4, HMGN2P41, CCDC141, DHTKD1, RP11-115C21.4, SEMA6A, RP4-641G12.3, EIF4E2P2, PDC, POLR3DP1, RPS2P48, RP11-364M6.1, CRIPTO, TUNAR, RNF14, JADE1, GPR19, PAOX, CCDC88C, RP11-266L9.4,
SCML2, C11orf65, VASH2, MED9, CH17-472G23.1, NR2E3, SRI, GNPDA1, TYW1B, RPL21P109, PALB2, RPL31P50, SINHCAF, ENTREP1, LIN9, TRDN, ZBED8L, CREBL2, RP11-615I16.1, RAB8B, RNF7P1, JARID2, ZNF441, RPS3AP39, ACOT8,
ZSCAN12P1, AP1M2, RP11-8P13.1, SALL2, CIMAP1C, API5P1, CORO2A, ZFP42, SNRPCP2, SPDYE8, ASCC1, IGSF21, AC008280.1, GMCL1, EEIG2, RESF1, RPL23AP10, AC105402.2, ACTL6A, PRSS8, RPL5P31, MTCH2, MRPS27, EIF3E, GLDC,
KLHDC7A, ZNF204P, AC067945.3, TXNP1, C3orf70, ZNF525, USP44, MAL2, PPIAP1, POLR2D, HSFX2, N4BP3, RP11-92K2.2, CXADR, RP11-14K2.1, GALM, GCNT2, ZSCAN2, DCAF13P1, RAB17, AGAP10P, CCDC169, MRPS36P1, LIN28A, PRKX

Transcription factor: CCDC169-SOHLH2 (CCDC169-SOHLH2 readthrough)
